RPS7 (Homo sapiens): relations recorded in curated interaction databases

RPS7 interacts with AAR2 (BioGRID) [PMID 28515276]; ABCC1 (BioGRID) [PMID 22939629]; ACE2 (BioGRID) [PMID 36057605]; ACTB (IntAct) [PMID 15047060]; ACTC1 (BioGRID) [PMID 30890647]; ADARB1 (BioGRID) [PMID 32433965]; AGO1 (IntAct) [PMID 17932509]; AGR2 (BioGRID) [PMID 30575818]; AHSA1 (BioGRID) [PMID 26693507]; ANLN (BioGRID) [PMID 31586073]; ANXA1 (IntAct) [PMID 15047060]; ANXA2 (IntAct) [PMID 15047060]; ANXA6 (IntAct) [PMID 15047060]; APOE (BioGRID) [PMID 27684187]; AR (BioGRID) [PMID 32814769]; ARAF (BioGRID) [PMID 29777862]; ARF6 (BioGRID) [PMID 35844135]; ARPC1B (BioGRID) [PMID 36380368]; ARRB2 (IntAct/BioGRID) [PMID 17620599]; ASXL1 (BioGRID) [PMID 36180891]; ASXL2 (BioGRID) [PMID 36180891]; ASXL3 (BioGRID) [PMID 36180891]; ATG13 (BioGRID) [PMID 35271311]; ATG16L1 (BioGRID) [PMID 37689310]; ATG4B (BioGRID) [PMID 35271311].
RPS7 interacts with ATP1A1 (BioGRID) [PMID 35681168]; ATP5F1A (IntAct) [PMID 15047060]; AURKB (BioGRID) [PMID 31586073]; BAG1 (BioGRID) [PMID 34428256]; BAP1 (BioGRID) [PMID 35446349]; BCR (IntAct) [PMID 31585087]; BIRC3 (BioGRID) [PMID 30948266]; BMI1 (IntAct) [PMID 34316702]; BMP4 (BioGRID) [PMID 27684187]; BOP1 (BioGRID) [PMID 22939629]; BRCA1 (BioGRID) [PMID 25184681, 26831064]; BRD4 (BioGRID) [PMID 31239290]; BRIX1 (BioGRID) [PMID 26344197]; BTF3 (BioGRID) [PMID 33644029]; BTRC (BioGRID) [PMID 36199071]; BUD31 (BioGRID) [PMID 22939629]; BYSL (BioGRID) [PMID 35271311]; CALD1 (BioGRID) [PMID 35271311]; CALM1 (BioGRID) [PMID 35271311]; CALM2 (BioGRID) [PMID 35271311]; CALM3 (BioGRID) [PMID 35271311]; CAND1 (IntAct/BioGRID) [PMID 21145461]; CAPRIN1 (BioGRID) [PMID 35271311]; CAPZB (BioGRID) [PMID 35271311]; CCNF (BioGRID) [PMID 33729478, 36114006].
RPS7 interacts with CD4 (IntAct) [PMID 15047060]; CDC37L1 (IntAct/BioGRID) [PMID 25036637]; CDK2 (BioGRID) [PMID 21319273]; CDK5RAP2 (IntAct) [PMID 35709258]; CDK9 (BioGRID) [PMID 26209609]; CDKN2A (HPRD) [PMID 16582619]; CEP57 (BioGRID) [PMID 23443559]; CEP63 (IntAct) [PMID 35709258]; CEP76 (BioGRID) [PMID 23443559]; CFTR (IntAct) [PMID 36012204]; CHD3 (BioGRID) [PMID 28977666]; CHD4 (BioGRID) [PMID 28977666]; CHMP4B (BioGRID) [PMID 31586073]; CIC (BioGRID) [PMID 29844126]; CIT (BioGRID) [PMID 31586073]; CMTR1 (BioGRID) [PMID 30320910]; COP1 (BioGRID) [PMID 37689310]; COPS5 (IntAct/BioGRID) [PMID 21145461]; CRY1 (IntAct) [PMID 23133559]; CSAG2 (IntAct) [PMID 32761762]; CSAG3 (IntAct) [PMID 32761762]; CTBP1 (IntAct) [PMID 31041561]; CTCF (BioGRID) [PMID 35271311]; CUL1 (IntAct/BioGRID) [PMID 21145461]; CUL3 (IntAct/BioGRID) [PMID 21145461, 35563538].
RPS7 interacts with CUL4B (IntAct/BioGRID) [PMID 21145461]; CUL5 (IntAct/BioGRID) [PMID 21145461]; CYB5R3 (BioGRID) [PMID 22939629]; CYLD (BioGRID) [PMID 27591049]; DCAF13 (BioGRID) [PMID 29499938]; DCPS (BioGRID) [PMID 29478914]; DDA1 (BioGRID) [PMID 37689310]; DDB1 (BioGRID) [PMID 22939629]; DDRGK1 (BioGRID) [PMID 32807901]; DDX18 (BioGRID) [PMID 26344197]; DDX21 (BioGRID) [PMID 35271311]; DDX23 (BioGRID) [PMID 26344197]; DDX24 (BioGRID) [PMID 26344197]; DDX39B (BioGRID) [PMID 22939629]; DDX3X (IntAct/BioGRID) [PMID 15047060, 22863883, 35831314]; DDX5 (IntAct) [PMID 15047060]; DDX6 (IntAct/BioGRID) [PMID 26184334, 35271311]; DHRS2 (IntAct) [PMID 15047060]; DISC1 (IntAct/BioGRID) [PMID 29961565]; DNAJC2 (BioGRID) [PMID 35271311]; DOT1L (BioGRID) [PMID 35850772]; DRG1 (BioGRID) [PMID 35271311]; DUX4 (IntAct/BioGRID) [PMID 26816005]; DYNC1LI1 (BioGRID) [PMID 28718761]; DYNC1LI2 (BioGRID) [PMID 28718761].
RPS7 interacts with DYRK2 (IntAct) [PMID 32707033]; ECT2 (BioGRID) [PMID 31586073]; EED (BioGRID) [PMID 24457600]; EEF1B2 (IntAct) [PMID 15047060]; EEF2 (BioGRID) [PMID 22939629]; EFTUD2 (BioGRID) [PMID 28515276]; EIF2A (BioGRID) [PMID 22863883]; EIF2S3 (BioGRID) [PMID 35271311]; EIF3B (IntAct/BioGRID) [PMID 15047060, 35271311]; EIF3C (IntAct) [PMID 15047060]; EIF3D (IntAct) [PMID 15047060]; EIF3E (IntAct/BioGRID) [PMID 15047060, 26496610]; EIF3G (BioGRID) [PMID 35271311]; EIF3I (IntAct) [PMID 15047060]; EIF3K (IntAct) [PMID 15047060]; EIF3M (IntAct) [PMID 15047060]; EIF4A2 (IntAct) [PMID 15047060]; EIF4B (BioGRID) [PMID 29228324]; EIF4ENIF1 (BioGRID) [PMID 34133714]; EIF5 (BioGRID) [PMID 35271311]; EMC4 (BioGRID) [PMID 35271311]; EMC8 (BioGRID) [PMID 35271311]; EMC9 (BioGRID) [PMID 35271311]; ENO1 (IntAct) [PMID 15047060]; ENY2 (BioGRID) [PMID 35271311].
RPS7 interacts with EPHB1 (IntAct) [PMID 31585087]; ERBB2 (IntAct) [PMID 31585087]; ESR2 (IntAct) [PMID 21182203]; ETF1 (BioGRID) [PMID 26344197]; EXOSC5 (IntAct/BioGRID) [PMID 26496610]; EZH2 (BioGRID) [PMID 36517590]; FANCD2 (BioGRID) [PMID 31180492]; FARSB (IntAct) [PMID 15047060]; FAU (IntAct/BioGRID) [PMID 22863883, 25901680, 29143818]; FBL (BioGRID) [PMID 22939629, 26344197]; FBXO42 (BioGRID) [PMID 36129980]; FBXO6 (BioGRID) [PMID 22268729]; FBXW7 (BioGRID) [PMID 33658012]; FGF11 (BioGRID) [PMID 28027390]; FGFBP1 (BioGRID) [PMID 33961781]; FN1 (IntAct/BioGRID) [PMID 19738201]; FOLR1 (BioGRID) [PMID 34185411]; FOXO1 (BioGRID) [PMID 36964488]; FZR1 (BioGRID) [PMID 33306668]; G3BP1 (BioGRID) [PMID 35271311]; G3BP2 (BioGRID) [PMID 35271311]; GABARAP (IntAct) [PMID 20562859]; GABARAPL1 (IntAct) [PMID 20562859]; GABARAPL2 (IntAct) [PMID 20562859]; GADD45A (BioGRID) [PMID 23563151].
RPS7 interacts with GAPDH (IntAct) [PMID 15047060]; GATA4 (BioGRID) [PMID 35182466]; GCG (BioGRID) [PMID 30713523]; GHET1 (BioGRID) [PMID 30988076]; GNAI2 (IntAct) [PMID 15047060]; GNB2 (BioGRID) [PMID 37689310]; GNL3 (BioGRID) [PMID 22939629]; GSPT1 (BioGRID) [PMID 35271311]; H2AC4 (BioGRID) [PMID 27248496]; H2AC8 (BioGRID) [PMID 27248496]; H2BC10 (IntAct) [PMID 15047060]; H2BC4 (IntAct) [PMID 15047060]; H2BC6 (IntAct) [PMID 15047060]; H2BC7 (IntAct) [PMID 15047060]; H2BC8 (IntAct) [PMID 15047060]; H3C1 (BioGRID) [PMID 26527279]; H3C10 (BioGRID) [PMID 26527279]; H3C11 (BioGRID) [PMID 26527279]; H3C12 (BioGRID) [PMID 26527279]; H3C2 (BioGRID) [PMID 26527279]; H3C3 (BioGRID) [PMID 26527279]; H3C4 (BioGRID) [PMID 26527279]; H3C6 (BioGRID) [PMID 26527279]; H3C7 (BioGRID) [PMID 26527279]; H3C8 (BioGRID) [PMID 26527279].
RPS7 interacts with H4C1 (BioGRID) [PMID 30804502]; H4C11 (BioGRID) [PMID 30804502]; H4C12 (BioGRID) [PMID 30804502]; H4C13 (BioGRID) [PMID 30804502]; H4C14 (BioGRID) [PMID 30804502]; H4C15 (BioGRID) [PMID 30804502]; H4C16 (BioGRID) [PMID 30804502]; H4C2 (BioGRID) [PMID 30804502]; H4C3 (BioGRID) [PMID 30804502]; H4C4 (BioGRID) [PMID 30804502]; H4C5 (BioGRID) [PMID 30804502]; H4C6 (BioGRID) [PMID 30804502]; H4C8 (BioGRID) [PMID 30804502]; H4C9 (BioGRID) [PMID 30804502]; HDAC6 (BioGRID) [PMID 26643866, 35676659]; HEXIM1 (BioGRID) [PMID 29845934]; HEY1 (BioGRID) [PMID 27129302]; HMGB2 (BioGRID) [PMID 35271311]; HNRNPA1 (IntAct/BioGRID) [PMID 15047060, 26186194]; HNRNPA2B1 (IntAct/BioGRID) [PMID 15047060, 22939629]; HNRNPD (IntAct) [PMID 15047060]; HNRNPDL (BioGRID) [PMID 22939629]; HNRNPH1 (IntAct) [PMID 15047060]; HNRNPK (BioGRID) [PMID 22939629]; HNRNPM (BioGRID) [PMID 22939629].
RPS7 interacts with HNRNPU (IntAct/BioGRID) [PMID 26496610]; HOOK1 (BioGRID) [PMID 34133714]; HSP90AA1 (IntAct) [PMID 15047060]; HSP90AB1 (IntAct) [PMID 15047060]; HSPA1A (BioGRID) [PMID 32687490]; HSPA1B (BioGRID) [PMID 32687490]; HSPA5 (BioGRID) [PMID 36042349]; HSPA7 (BioGRID) [PMID 32687490]; HSPA8 (IntAct/BioGRID) [PMID 15047060, 32687490]; HSPD1 (IntAct) [PMID 15047060]; HULC (BioGRID) [PMID 32572027]; HUWE1 (BioGRID) [PMID 25147182]; IGF2BP3 (BioGRID) [PMID 35031058]; IK (BioGRID) [PMID 22939629]; IKZF1 (BioGRID) [PMID 35583604]; IKZF3 (BioGRID) [PMID 35583604]; ILF3 (BioGRID) [PMID 35271311]; INS (BioGRID) [PMID 32457219]; IPO5 (HPRD) [PMID 9687515]; IPO7 (HPRD) [PMID 9687515]; ITFG1 (BioGRID) [PMID 25437307]; ITGA4 (BioGRID) [PMID 22623428]; JMJD6 (IntAct/BioGRID) [PMID 28514442]; JUN (IntAct) [PMID 25609649]; KAT6A (BioGRID) [PMID 36180891].
RPS7 interacts with KDR (IntAct) [PMID 31585087]; KIF14 (BioGRID) [PMID 31586073]; KIF23 (BioGRID) [PMID 31586073]; KPNB1 (IntAct) [PMID 15047060]; KRR1 (BioGRID) [PMID 26344197]; KXD1 (IntAct/BioGRID) [PMID 30021884]; L1TD1 (IntAct) [PMID 25702638]; LAMTOR3 (BioGRID) [PMID 22939629]; LARP4 (BioGRID) [PMID 35831314]; LARP7 (BioGRID) [PMID 26725010, 29845934]; LCK (IntAct) [PMID 15047060]; LGALS9 (BioGRID) [PMID 31995728]; LIN28A (IntAct) [PMID 34816099]; LMNA (BioGRID) [PMID 25948554]; LRPPRC (IntAct) [PMID 15047060]; LRRC59 (BioGRID) [PMID 32788342]; LRRK2 (IntAct) [PMID 24725412, 31046837]; LUZP4 (BioGRID) [PMID 25662211]; MAD2L2 (BioGRID) [PMID 30154076]; MAPT (IntAct) [PMID 26269332, 35063084]; MCM2 (BioGRID) [PMID 25963833]; MCTS1 (BioGRID) [PMID 35831314]; MDM2 (IntAct/BioGRID) [PMID 17310983, 19683495, 21561866, 21988832, 23169665, 23563151 and 2 more]; MECOM (BioGRID) [PMID 30462309]; MEN1 (BioGRID) [PMID 35850772].
RPS7 interacts with MEPCE (BioGRID) [PMID 29845934]; METAP2 (BioGRID) [PMID 35271311]; METTL14 (IntAct/BioGRID) [PMID 29507755]; MICALL2 (BioGRID) [PMID 36307841]; MME (IntAct) [PMID 15047060]; MPHOSPH10 (BioGRID) [PMID 26344197]; MTF1 (BioGRID) [PMID 28416769]; MYC (BioGRID) [PMID 29467282, 35013218, 36424410]; MYCN (BioGRID) [PMID 35013218]; MYL12A (IntAct) [PMID 15047060]; MYL6 (IntAct) [PMID 15047060]; NAA15 (IntAct) [PMID 15496142]; NCAPD3 (IntAct) [PMID 29028794]; NCAPH (BioGRID) [PMID 35271311]; NCBP1 (IntAct) [PMID 32960270]; NCL (IntAct/BioGRID) [PMID 15047060, 27049334]; NCSTN (BioGRID) [PMID 22939629]; NDN (BioGRID) [PMID 32529326]; NEDD8 (IntAct) [PMID 18274552]; NEK6 (BioGRID) [PMID 20873783]; NF2 (BioGRID) [PMID 26549023]; NFX1 (BioGRID) [PMID 31059266]; NGB (BioGRID) [PMID 31405213]; NLRP7 (BioGRID) [PMID 33838681]; NOC4L (BioGRID) [PMID 26344197].
RPS7 interacts with NOL6 (BioGRID) [PMID 26344197]; NOP2 (BioGRID) [PMID 22939629]; NOP56 (BioGRID) [PMID 22939629, 26344197]; NOP58 (BioGRID) [PMID 22939629, 26344197]; NPM1 (IntAct/BioGRID) [PMID 15047060, 25349213, 35271311]; NR2C2 (BioGRID) [PMID 30463901]; NUDCD2 (BioGRID) [PMID 32665550]; OGT (BioGRID) [PMID 32994395]; PAK4 (IntAct) [PMID 29100370]; PAN2 (BioGRID) [PMID 23398456]; PCDH7 (BioGRID) [PMID 36762613]; PDIA4 (BioGRID) [PMID 35831314]; PDZD8 (BioGRID) [PMID 35271311]; PHB1 (IntAct/BioGRID) [PMID 15047060, 27025967]; PIAS1 (BioGRID) [PMID 34537242]; PIH1D1 (BioGRID) [PMID 28515276]; PIK3R2 (BioGRID) [PMID 19380743]; PINK1 (BioGRID) [PMID 31300519]; PLEKHA4 (BioGRID) [PMID 31091453]; PNO1 (BioGRID) [PMID 22863883]; POC5 (IntAct) [PMID 35709258]; POT1 (BioGRID) [PMID 20811636]; POU5F1 (BioGRID) [PMID 26687479]; PPEF2 (IntAct/BioGRID) [PMID 27880917]; PPIE (BioGRID) [PMID 27684187].
RPS7 interacts with PPP1CC (BioGRID) [PMID 30344098]; PRC1 (BioGRID) [PMID 31586073]; PRDM16 (BioGRID) [PMID 30462309]; PRKN (BioGRID) [PMID 32929329, 35256949]; PRMT7 (BioGRID) [PMID 30699057]; PRPF8 (BioGRID) [PMID 28515276]; PSAP (IntAct) [PMID 26370502]; PSMC4 (BioGRID) [PMID 22863883]; PSPC1 (BioGRID) [PMID 35271311]; PTBP1 (BioGRID) [PMID 22939629]; PTBP3 (IntAct) [PMID 22575643]; PTEN (BioGRID) [PMID 18307411]; PTPN1 (IntAct) [PMID 31585087]; PTPN11 (IntAct) [PMID 31585087]; PTPRC (IntAct) [PMID 31585087]; PXN (BIND) [PMID 15163412]; PYM1 (BioGRID) [PMID 22863883]; RACK1 (IntAct/BioGRID) [PMID 15047060, 25901680, 29143818, 35271311]; RAD21 (BioGRID) [PMID 22145905]; RAN (IntAct) [PMID 15047060]; RARA (BioGRID) [PMID 25349213, 35271311]; RBBP7 (BioGRID) [PMID 37689310]; RBM14 (BioGRID) [PMID 35271311]; RBM39 (BioGRID) [PMID 28302793, 35271311]; RBM42 (BioGRID) [PMID 35271311].
RPS7 interacts with RBM45 (IntAct/BioGRID) [PMID 26979993]; RBM8A (BioGRID) [PMID 35271311]; RBX1 (BioGRID) [PMID 30349055]; RC3H1 (BioGRID) [PMID 26170170, 30209976]; RC3H2 (BioGRID) [PMID 30209976]; RCHY1 (BioGRID) [PMID 34091597]; RECQL4 (BioGRID) [PMID 29229926]; REST (BioGRID) [PMID 27976729]; RIN3 (IntAct/BioGRID) [PMID 32552912]; RIOK1 (BioGRID) [PMID 21081503, 35271311]; RIOK3 (BioGRID) [PMID 35271311]; RNF2 (BioGRID) [PMID 24457600]; RNF4 (BioGRID) [PMID 29180619]; RNF43 (BioGRID) [PMID 34702444]; RPA1 (BioGRID) [PMID 24332808]; RPA2 (BioGRID) [PMID 24332808]; RPA3 (BioGRID) [PMID 24332808]; RPL10 (IntAct/BioGRID) [PMID 22939629, 26344197, 26496610]; RPL10A (IntAct/BioGRID) [PMID 25901680, 26344197, 29143818]; RPL10L (IntAct/BioGRID) [PMID 22939629, 25901680, 26344197, 29143818]; RPL11 (IntAct/BioGRID) [PMID 15047060, 22939629, 25901680, 26344197, 29143818, 35271311]; RPL12 (BioGRID) [PMID 26344197]; RPL13 (IntAct/BioGRID) [PMID 22939629, 25901680, 26344197, 29143818]; RPL13A (IntAct/BioGRID) [PMID 25901680, 26344197, 29143818]; RPL14 (IntAct/BioGRID) [PMID 22939629, 25901680, 26344197, 29143818].
RPS7 interacts with RPL15 (IntAct/BioGRID) [PMID 22939629, 25901680, 26344197, 29143818]; RPL17 (IntAct) [PMID 25901680, 29143818]; RPL18 (IntAct/BioGRID) [PMID 15047060, 22939629, 25901680, 26344197, 29143818]; RPL18A (IntAct/BioGRID) [PMID 22939629, 25901680, 26344197, 29143818]; RPL19 (IntAct/BioGRID) [PMID 22939629, 25901680, 26344197, 29143818, 35271311]; RPL21 (IntAct/BioGRID) [PMID 25901680, 26344197, 29143818]; RPL22 (IntAct/BioGRID) [PMID 15047060, 25901680, 26344197, 29143818]; RPL23 (IntAct/BioGRID) [PMID 22939629, 25901680, 26344197, 29143818]; RPL23A (IntAct/BioGRID) [PMID 22939629, 25901680, 26344197, 29143818]; RPL24 (IntAct/BioGRID) [PMID 25901680, 26344197, 29143818]; RPL26 (IntAct) [PMID 25901680, 29143818]; RPL26L1 (IntAct/BioGRID) [PMID 28514442]; RPL27 (IntAct/BioGRID) [PMID 25901680, 26344197, 29143818]; RPL27A (IntAct/BioGRID) [PMID 25901680, 26344197, 29143818]; RPL28 (IntAct) [PMID 25901680, 29143818]; RPL29 (IntAct) [PMID 25901680, 29143818]; RPL3 (IntAct/BioGRID) [PMID 22939629, 25901680, 26344197, 29143818]; RPL30 (IntAct/BioGRID) [PMID 22939629, 25901680, 26344197, 29143818]; RPL31 (IntAct/BioGRID) [PMID 22939629, 25901680, 26344197, 29143818]; RPL32 (IntAct) [PMID 25901680, 29143818]; RPL34 (IntAct) [PMID 25901680, 29143818]; RPL35 (IntAct/BioGRID) [PMID 22939629, 25901680, 26344197, 29143818]; RPL35A (IntAct) [PMID 25901680, 29143818]; RPL36 (IntAct/BioGRID) [PMID 25901680, 26344197, 29143818]; RPL36A (IntAct) [PMID 25901680, 29143818].
RPS7 interacts with RPL36AL (IntAct/BioGRID) [PMID 28514442, 33961781]; RPL37 (IntAct) [PMID 25901680, 29143818]; RPL37A (IntAct/BioGRID) [PMID 22939629, 25901680, 26344197, 29143818]; RPL38 (IntAct/BioGRID) [PMID 25901680, 26344197, 29143818]; RPL39 (IntAct) [PMID 25901680, 29143818]; RPL4 (IntAct/BioGRID) [PMID 22939629, 25901680, 26344197, 29143818, 35271311]; RPL41 (IntAct) [PMID 25901680, 29143818]; RPL5 (IntAct/BioGRID) [PMID 22939629, 25901680, 26344197, 28514442, 29143818, 33961781 and 1 more]; RPL6 (IntAct/BioGRID) [PMID 22939629, 25901680, 26344197, 29143818]; RPL7 (IntAct/BioGRID) [PMID 15047060, 22939629, 25901680, 26344197, 29143818]; RPL7A (IntAct/BioGRID) [PMID 15047060, 25901680, 26344197, 29143818]; RPL8 (IntAct/BioGRID) [PMID 25901680, 26344197, 29143818]; RPL9 (IntAct/BioGRID) [PMID 25901680, 26344197, 29143818]; RPL9P7 (IntAct/BioGRID) [PMID 25901680, 26344197, 29143818]; RPL9P8 (IntAct/BioGRID) [PMID 25901680, 26344197, 29143818]; RPLP0 (IntAct/BioGRID) [PMID 15047060, 26344197]; RPLP0P6 (BioGRID) [PMID 22939629]; RPLP1 (IntAct/BioGRID) [PMID 15047060, 22939629, 26344197]; RPLP2 (BioGRID) [PMID 22939629, 26344197]; RPS10 (IntAct/BioGRID) [PMID 15047060, 22863883, 22939629, 25901680, 26344197, 29143818 and 1 more]; RPS11 (IntAct/BioGRID) [PMID 22863883, 22939629, 25901680, 26344197, 29143818, 35271311]; RPS12 (IntAct/BioGRID) [PMID 15047060, 22863883, 26344197, 29143818, 35831314]; RPS13 (IntAct/BioGRID) [PMID 15047060, 22863883, 22939629, 25901680, 26344197, 29143818 and 1 more]; RPS14 (IntAct/BioGRID) [PMID 22863883, 22939629, 25901680, 26344197, 29143818, 35831314]; RPS15 (IntAct/BioGRID) [PMID 22939629, 25901680, 26344197, 29143818, 35831314].
RPS7 interacts with RPS15A (IntAct/BioGRID) [PMID 22863883, 22939629, 25901680, 26344197, 28514442, 29143818 and 1 more]; RPS16 (IntAct/BioGRID) [PMID 22863883, 22939629, 25901680, 26344197, 29143818, 35271311]; RPS17 (IntAct/BioGRID) [PMID 22939629, 25901680, 29143818, 35831314]; RPS18 (IntAct/BioGRID) [PMID 15047060, 22863883, 25901680, 26344197, 29143818]; RPS19 (IntAct/BioGRID) [PMID 15047060, 22863883, 22939629, 25901680, 26344197, 29143818 and 2 more]; RPS2 (IntAct/BioGRID) [PMID 22863883, 22939629, 25901680, 26186194, 26344197, 29143818 and 1 more]; RPS20 (IntAct/BioGRID) [PMID 22863883, 25901680, 26344197, 29143818, 35831314]; RPS21 (IntAct/BioGRID) [PMID 22939629, 25901680, 29143818, 35831314]; RPS23 (IntAct/BioGRID) [PMID 22863883, 22939629, 25901680, 26344197, 29143818, 35831314]; RPS24 (IntAct/BioGRID) [PMID 15047060, 22863883, 22939629, 25901680, 29143818]; RPS25 (IntAct/BioGRID) [PMID 22863883, 22939629, 25901680, 26344197, 29143818, 35831314]; RPS26 (IntAct/BioGRID) [PMID 22863883, 25901680, 26344197, 29143818]; RPS27 (IntAct/BioGRID) [PMID 22863883, 25901680, 26344197, 29143818, 30021884, 35831314]; RPS27A (IntAct/BioGRID) [PMID 25901680, 26344197, 29143818]; RPS27L (IntAct/BioGRID) [PMID 22863883, 30021884]; RPS28 (IntAct/BioGRID) [PMID 22863883, 25901680, 29143818]; RPS29 (IntAct/BioGRID) [PMID 22863883, 25901680, 29143818]; RPS3 (IntAct/BioGRID) [PMID 22863883, 22939629, 25901680, 26344197, 29143818, 35831314]; RPS3A (IntAct/BioGRID) [PMID 15047060, 22863883, 25901680, 26344197, 29143818, 35831314]; RPS4X (IntAct/BioGRID) [PMID 6188845, 15047060, 22863883, 22939629, 25901680, 26344197 and 1 more]; RPS5 (IntAct/BioGRID) [PMID 22863883, 22939629, 25901680, 26344197, 29143818, 35831314]; RPS6 (IntAct/BioGRID) [PMID 22863883, 22939629, 25901680, 26344197, 29143818, 35831314]; RPS6KB2 (BioGRID) [PMID 25324306, 30320934]; RPS8 (IntAct/BioGRID) [PMID 15047060, 22863883, 22939629, 25901680, 26344197, 29143818]; RPS9 (IntAct/BioGRID) [PMID 15047060, 22863883, 22939629, 25901680, 26344197, 29143818 and 1 more].
RPS7 interacts with RPSA (IntAct/BioGRID) [PMID 15047060, 22939629, 25901680, 26344197, 29143818, 35831314]; RRP1B (IntAct) [PMID 20926688]; RRP7A (BioGRID) [PMID 26344197]; RRS1 (BioGRID) [PMID 22939629]; RSL1D1 (BioGRID) [PMID 22939629]; RTCB (BioGRID) [PMID 35271311]; RUFY1 (BioGRID) [PMID 36282215]; SEC61B (BioGRID) [PMID 35271311]; SF3B2 (BioGRID) [PMID 35831314]; SIRT7 (BioGRID) [PMID 22586326]; SNAI1 (BioGRID) [PMID 29331416]; SNCA (IntAct/BioGRID) [PMID 18614564]; SNRNP70 (BioGRID) [PMID 29802200]; SNRPD1 (BioGRID) [PMID 22939629]; SNU13 (BioGRID) [PMID 22939629]; SPG11 (IntAct) [PMID 36096339]; SPINT2 (BioGRID) [PMID 26186194]; SQSTM1 (BioGRID) [PMID 33545068]; SRP19 (BioGRID) [PMID 35271311]; SRP68 (BioGRID) [PMID 35271311]; SRP72 (BioGRID) [PMID 35271311]; SRP9 (BioGRID) [PMID 35271311]; SRRM1 (BioGRID) [PMID 16159877]; SRRM2 (BioGRID) [PMID 16159877]; SSB (BioGRID) [PMID 35271311].
RPS7 interacts with SSRP1 (IntAct) [PMID 15047060]; STAM2 (IntAct) [PMID 31585087]; STIP1 (BioGRID) [PMID 33239621]; TARDBP (BioGRID) [PMID 20020773]; TCF20 (IntAct/BioGRID) [PMID 30021884]; TERF1 (BioGRID) [PMID 20811636]; TFCP2 (BioGRID) [PMID 31501420]; TLE2 (BioGRID) [PMID 37689310]; TNPO1 (IntAct/HPRD) [PMID 9687515, 15047060]; TOP2A (BioGRID) [PMID 35271311]; TP53 (IntAct/BioGRID) [PMID 17310983, 19683495, 23443559]; TPT1 (IntAct/BioGRID) [PMID 27607350, 35271311]; TRAF4 (BioGRID) [PMID 35895752]; TRIM14 (BioGRID) [PMID 29053956]; TRIM25 (BioGRID) [PMID 29117863]; TRIM26 (IntAct/BioGRID) [PMID 28514442]; TRIM31 (BioGRID) [PMID 34650049]; TRIM37 (BioGRID) [PMID 33194618]; TRIM67 (BioGRID) [PMID 36215168]; TSR1 (BioGRID) [PMID 22863883, 26344197, 35271311]; TUBA1A (IntAct) [PMID 15047060]; TUBB (IntAct) [PMID 15047060]; TUBGCP3 (BioGRID) [PMID 23443559]; U2AF1 (BioGRID) [PMID 22939629]; UBA52 (IntAct/BioGRID) [PMID 25901680, 26344197, 29143818].
RPS7 interacts with UBB (IntAct/BioGRID) [PMID 15047060, 26344197]; UBC (BioGRID) [PMID 26344197]; UBE2D1 (IntAct) [PMID 19549727]; UBE2D2 (IntAct) [PMID 19549727]; UBE2M (BioGRID) [PMID 28581483]; UBE2O (IntAct) [PMID 19549727]; UBL4A (BioGRID) [PMID 23246001]; UBQLN1 (BioGRID) [PMID 33277362]; UFL1 (BioGRID) [PMID 32807901]; UPF2 (BioGRID) [PMID 15231747]; UTP20 (BioGRID) [PMID 26344197]; VCAM1 (IntAct/BioGRID) [PMID 19738201, 22623428]; VCP (BioGRID) [PMID 35562734]; VDAC1 (IntAct) [PMID 15047060]; VDAC2 (IntAct) [PMID 15047060]; VDAC3 (IntAct) [PMID 15047060]; VIM (IntAct/BioGRID) [PMID 15047060, 26496610]; VIRMA (BioGRID) [PMID 29507755]; VRK1 (BioGRID) [PMID 28927264]; VRK3 (BioGRID) [PMID 28927264]; WDR26 (BioGRID) [PMID 22863883]; WDR5 (BioGRID) [PMID 33022573]; WWP1 (BioGRID) [PMID 29635000, 35264565]; WWP2 (BioGRID) [PMID 31048545]; XPO1 (BioGRID) [PMID 26673895].
RPS7 interacts with XRN1 (BioGRID) [PMID 26344197]; YAF2 (BioGRID) [PMID 27684187]; YAP1 (BioGRID) [PMID 27684187, 31501420]; YBX1 (IntAct) [PMID 15047060, 22118625]; YWHAG (IntAct/BioGRID) [PMID 36931259]; YWHAZ (IntAct) [PMID 15161933]; ZAP70 (IntAct) [PMID 31585087]; ZBTB14 (IntAct/BioGRID) [PMID 25416956, 31515488]; ZBTB18 (IntAct) [PMID 35800763]; ZBTB2 (BioGRID) [PMID 33301849]; ZC3H18 (IntAct/BioGRID) [PMID 29298432]; ZFP36L2 (BioGRID) [PMID 29449217]; ZRANB1 (BioGRID) [PMID 35944360].
RPS7 is in a complex with ACTA2 (CORUM) [PMID 12777385]; ACTG2 (CORUM) [PMID 12777385]; BRIX1 (CORUM) [PMID 12777385]; DDX21 (CORUM) [PMID 12777385]; DHX9 (CORUM) [PMID 12777385]; EBNA1BP2 (CORUM) [PMID 12777385]; EEF1A1 (CORUM) [PMID 12777385]; EEF2 (CORUM) [PMID 12777385]; FAU (IntAct/CORUM) [PMID 14681386, 14681455, 15883184, 25901680, 30075139]; FBL (CORUM) [PMID 12777385]; GNL3 (CORUM) [PMID 12777385]; H1-10 (CORUM) [PMID 12777385]; H1-3 (CORUM) [PMID 12777385]; H2BC14 (CORUM) [PMID 12777385]; HNRNPA1 (CORUM) [PMID 12777385]; HNRNPM (CORUM) [PMID 12777385]; HNRNPU (CORUM) [PMID 12777385]; IGF2BP1 (CORUM) [PMID 12777385]; ILF2 (CORUM) [PMID 12777385]; ILF3 (CORUM) [PMID 12777385]; LUC7L2 (CORUM) [PMID 12777385]; LYAR (CORUM) [PMID 12777385]; MYBBP1A (CORUM) [PMID 12777385]; NAP1L1 (CORUM) [PMID 12777385]; NCL (CORUM) [PMID 12777385].
RPS7 is in a complex with NOLC1 (CORUM) [PMID 12777385]; NOP56 (CORUM) [PMID 12777385]; NOP58 (CORUM) [PMID 12777385]; NPM1 (CORUM) [PMID 12777385]; PWP1 (CORUM) [PMID 12777385]; RACK1 (IntAct) [PMID 14681455, 25901680, 30075139]; RBM28 (CORUM) [PMID 12777385]; RNA18S5 (IntAct) [PMID 14681455, 25901680, 30075139]; RPL10 (CORUM) [PMID 12777385, 14681386]; RPL10A (CORUM) [PMID 12777385, 14681386]; RPL11 (CORUM) [PMID 12777385, 14681386]; RPL12 (CORUM) [PMID 12777385, 14681386]; RPL13 (CORUM) [PMID 12777385, 14681386]; RPL13A (CORUM) [PMID 12777385, 14681386]; RPL14 (CORUM) [PMID 12777385, 14681386]; RPL15 (CORUM) [PMID 12777385, 14681386]; RPL17 (CORUM) [PMID 12777385, 14681386]; RPL18 (CORUM) [PMID 12777385, 14681386]; RPL18A (CORUM) [PMID 12777385, 14681386]; RPL19 (CORUM) [PMID 12777385, 14681386]; RPL21 (CORUM) [PMID 12777385, 14681386]; RPL22 (CORUM) [PMID 12777385, 14681386]; RPL23 (CORUM) [PMID 12777385, 14681386]; RPL23A (CORUM) [PMID 12777385, 14681386]; RPL24 (CORUM) [PMID 12777385, 14681386].
RPS7 is in a complex with RPL26 (CORUM) [PMID 12777385, 14681386]; RPL27 (CORUM) [PMID 12777385, 14681386]; RPL27A (CORUM) [PMID 12777385, 14681386]; RPL28 (CORUM) [PMID 12777385, 14681386]; RPL29 (CORUM) [PMID 12777385, 14681386]; RPL3 (CORUM) [PMID 12777385, 14681386]; RPL30 (CORUM) [PMID 12777385, 14681386]; RPL31 (CORUM) [PMID 12777385, 14681386]; RPL32 (CORUM) [PMID 12777385, 14681386]; RPL34 (CORUM) [PMID 14681386]; RPL35 (CORUM) [PMID 12777385, 14681386]; RPL35A (CORUM) [PMID 12777385, 14681386]; RPL36 (CORUM) [PMID 12777385, 14681386]; RPL36A (CORUM) [PMID 12777385, 14681386]; RPL37 (CORUM) [PMID 14681386]; RPL37A (CORUM) [PMID 12777385, 14681386]; RPL38 (CORUM) [PMID 14681386]; RPL39 (CORUM) [PMID 12777385, 14681386]; RPL4 (CORUM) [PMID 12777385, 14681386]; RPL41 (CORUM) [PMID 14681386]; RPL5 (CORUM) [PMID 12777385, 14681386]; RPL6 (CORUM) [PMID 12777385, 14681386]; RPL7 (CORUM) [PMID 12777385, 14681386]; RPL7A (CORUM) [PMID 12777385, 14681386]; RPL8 (CORUM) [PMID 12777385, 14681386].
RPS7 is in a complex with RPL9 (CORUM) [PMID 12777385, 14681386]; RPL9P7 (CORUM) [PMID 12777385, 14681386]; RPL9P8 (CORUM) [PMID 12777385, 14681386]; RPLP0 (CORUM) [PMID 12777385, 14681386]; RPLP1 (CORUM) [PMID 12777385, 14681386]; RPLP2 (CORUM) [PMID 12777385, 14681386]; RPS10 (IntAct/CORUM) [PMID 14681386, 14681455, 15883184, 25901680, 30075139]; RPS11 (IntAct/CORUM) [PMID 12777385, 14681386, 14681455, 15883184, 25901680, 30075139]; RPS12 (IntAct/CORUM) [PMID 12777385, 14681386, 14681455, 15883184, 25901680, 30075139]; RPS13 (IntAct/CORUM) [PMID 12777385, 14681386, 14681455, 15883184, 25901680, 30075139]; RPS14 (IntAct/CORUM) [PMID 12777385, 14681386, 14681455, 15883184, 25901680, 30075139]; RPS15 (IntAct/CORUM) [PMID 12777385, 14681386, 14681455, 15883184, 25901680, 30075139]; RPS15A (IntAct/CORUM) [PMID 12777385, 14681386, 14681455, 15883184, 25901680, 30075139]; RPS16 (IntAct/CORUM) [PMID 12777385, 14681386, 14681455, 15883184, 25901680, 30075139]; RPS17 (IntAct/CORUM) [PMID 12777385, 14681386, 14681455, 15883184, 25901680, 30075139]; RPS18 (IntAct/CORUM) [PMID 12777385, 14681386, 14681455, 15883184, 25901680, 30075139]; RPS19 (IntAct/CORUM) [PMID 14681386, 14681455, 15883184, 25901680, 30075139]; RPS2 (IntAct/CORUM) [PMID 12777385, 14681386, 14681455, 15883184, 25901680, 30075139]; RPS20 (IntAct/CORUM) [PMID 14681386, 14681455, 15883184, 25901680, 30075139]; RPS21 (IntAct/CORUM) [PMID 14681386, 14681455, 15883184, 25901680, 30075139]; RPS23 (IntAct/CORUM) [PMID 12777385, 14681386, 14681455, 15883184, 25901680, 30075139]; RPS24 (IntAct/CORUM) [PMID 12777385, 14681386, 14681455, 15883184, 25901680, 30075139]; RPS25 (IntAct/CORUM) [PMID 14681386, 14681455, 15883184, 25901680, 30075139]; RPS26 (IntAct/CORUM) [PMID 14681386, 14681455, 15883184, 25901680, 30075139]; RPS27 (CORUM) [PMID 14681386].
RPS7 is in a complex with RPS27A (IntAct/CORUM) [PMID 14681386, 14681455, 15883184, 25901680, 30075139]; RPS28 (IntAct/CORUM) [PMID 14681386, 14681455, 15883184, 25901680, 30075139]; RPS29 (IntAct/CORUM) [PMID 12777385, 14681386, 14681455, 15883184, 25901680, 30075139]; RPS3 (IntAct/CORUM) [PMID 14681386, 14681455, 15883184, 25901680, 30075139]; RPS3A (IntAct/CORUM) [PMID 12777385, 14681386, 14681455, 15883184, 25901680, 30075139]; RPS4X (CORUM) [PMID 14681386, 15883184]; RPS4Y1 (CORUM) [PMID 14681386]; RPS5 (IntAct/CORUM) [PMID 14681386, 14681455, 15883184, 25901680, 30075139]; RPS6 (IntAct/CORUM) [PMID 12777385, 14681386, 14681455, 15883184, 25901680, 30075139]; RPS8 (IntAct/CORUM) [PMID 12777385, 14681386, 14681455, 15883184, 25901680, 30075139]; RPS9 (IntAct/CORUM) [PMID 12777385, 14681386, 14681455, 15883184, 25901680, 30075139]; RPSA (IntAct/CORUM) [PMID 14681386, 14681455, 15883184, 25901680, 30075139]; RSL1D1 (CORUM) [PMID 12777385]; SCYL2 (CORUM) [PMID 12777385]; SLC25A5 (CORUM) [PMID 12777385]; SNU13 (CORUM) [PMID 12777385]; SRP14 (CORUM) [PMID 12777385]; SRPK1 (CORUM) [PMID 12777385]; TCOF1 (CORUM) [PMID 12777385]; TOP1 (CORUM) [PMID 12777385]; TUBA1A (CORUM) [PMID 12777385]; TUBB1 (CORUM) [PMID 12777385]; TUFM (CORUM) [PMID 12777385]; U2AF1 (CORUM) [PMID 12777385]; U2AF2 (CORUM) [PMID 12777385].
RPS7 is in a complex with UBA52 (CORUM) [PMID 14681386]; YBX1 (CORUM) [PMID 12777385].